Organism: Homo sapiens
Source: GenCC gene-disease validity submissions

Genes (1):
- CHRNB1 (cholinergic receptor nicotinic beta 1 subunit): moderate (autosomal dominant, Ambry Genetics); moderate (autosomal dominant, ClinGen) PMID:8651643 PMID:8872460; strong (autosomal dominant, Genomics England PanelApp); strong (autosomal dominant, Labcorp Genetics (formerly Invitae)) PMID:8651643 PMID:12141316

Disease: congenital myasthenic syndrome 2A
Identifier: MONDO:0014581
